Organism: Homo sapiens
Source: miEAA, miRTarBase mature

microRNAs (9):
hsa-miR-1238-3p hsa-miR-138-1-3p hsa-miR-3124-3p hsa-miR-34b-3p hsa-miR-670-3p hsa-miR-6780a-3p hsa-miR-6881-3p hsa-miR-7111-3p hsa-miR-8084

microRNA set: TAS2R4
